NONMMUG026552
Mus musculus, miEAA, NPInter mature

microRNAs (4):
mmu-miR-1962 mmu-miR-199a-5p mmu-miR-199b-5p mmu-miR-485-5p
